Organism: Homo sapiens
Source: Enrichr library Orphanet Augmented 2021
Set type: genes associated with a disease
Resource: http://www.orphadata.org/

Genes (101):
A1CF ABCG8 ACOT12 AFM AFP AGXT AGXT2 AHSG ALB AMBP ANGPTL3 APCS APOA1 APOA2 APOA5 APOB APOC3 APOH BHMT C3P1 C8A C8B CCND2P1 CFHR2 CFHR5
CPB2 CPN1 CRP CRYAA CYP2C8 CYP3A7 DAO DPYS F11 F13B F2 F7 F9 FABP1 FETUB FGA FGB FGG FGL1 FTCD GC GJB1 HABP2 HAO1 HAO2
HPN HPR HPX ITIH1 ITIH2 ITIH3 KNG1 LPA MAT1A MBL2 MTTP NAT8 NPC1L1 NR0B2 NR1H4 PAH PIPOX PKLR PLA2G12B PON1 PRODH2 RBP4 RGN SAA4 SERPINA11
SERPINA4 SERPINA5 SERPINA6 SERPINA7 SERPINC1 SLC13A5 SLC17A1 SLC17A2 SLC22A10 SLC22A7 SLC25A47 SLC28A1 SLC2A2 SLC38A3 SLCO1B1 SMLR1 TF TM4SF5 TTR UGT2A3 UGT2B10 UGT2B27P UGT2B4 UGT3A1 UROC1
VTN

Gene list: Maternal phenylketonuria ORPHA:2209
